Organism: Mus musculus (genes given as human orthologs)
Source: Harmonizome dataset Allen Brain Atlas Adult Mouse Brain Tissue Gene Expression Profiles
Set type: tissue
Association: gene-tissue associations by differential expression of gene across tissues
Measurement: gene expression by in situ hybridization

High expression (630):
PCSK5, FOXRED2, GOLGA4, GNPDA2, VCL, LIPT1, TBX2, CS, WNT7B, PDGFC, GAL3ST2, PCK1, ZFR, VAMP2, CBL, C8orf58, CCN3, KRT15, MESP1, SLC30A10, SIX5, OR1Q1, BBS1, UBE2K, CRYL1,
SH2D6, ARPC1A, FBXO48, ENTPD8, DMXL2, MED9, GPRC5A, MYO15A, CDH16, TMEM69, MMP7, TCHHL1, OR10W1, GJB4, MATCAP1, BMP3, NFIB, AKR1C3, MMP21, ISM1, ZBED5, MBTPS2, SLITRK4, OXTR, NASP,
SOX5, MARS2, COX15, SERPINA12, MKRN2OS, HES1, ISG20L2, RAB39B, RIMS4, TTC38, CLHC1, ATRIP, HSPA1L, RNF183, TMEM40, SYT5, LARGE2, AQP8, FAM3C, LIPF, SLC35F1, UBN1, GLG1, ARPC3, SEMA4B,
SLC25A21, PRDM4, BRF2, XKR4, RTN3, SNTA1, MED13L, GRK3, SYN2, WDR37, GADD45G, S100G, MYO3A, CNTN1, PRG3, STRA13, FOSL2, QTGAL, STXBP2, IGSF21, SLA, MED11, YPEL1, TEDC1, ACBD4,
STYXL2, NTPCR, ZNF839, BCORL1, C1QTNF3, RFTN1, ME3, ZNF14, UCHL3, STXBP5, CLEC4A, VSTM2B, IL5, GRIA3, CST6, ZNF729, CTTNBP2NL, NCKAP1, TCP1, GPR65, CCND2, ERI1, PGAM5, SLC45A2, SNCA,
PHF13, GBGT1, TCAF1, SLC60A1, MTMR6, GUF1, ZNRF4, MGAT4C, MAS1, MPDZ, SLC15A4, CDH13, TP53INP1, TMEM240, FZD10, WDR25, DKK4, HAO2, NDST3, ITGBL1, FBLN2, NDST4, DNAJB9, TAFA2, LYZL1,
IL1R2, SCP2D1, CASP9, FIGLA, DCUN1D3, MORN4, GINS1, SIRPB1, KCNG1, WDR47, AMBP, EMC2, COQ8A, CHMP6, TFPI2, ABHD12, HOOK1, IMP4, OR7C1, CCDC185, NDUFC2, SLC9B1, LTO1, MS4A3, B3GAT1,
AZIN1, CXCL12, CD274, MED10, KCNIP3, ZBTB33, MCTP1, GAREM1, CCL5, SLC67A2, JPT1, IFIT1, COG3, MYBL1, UBQLN3, CACNA2D1, PTPN1, PPIL1, ARMC8, DENND1A, PLEKHA2, PKP4, THBS4, ALDH3A1, PRSS12,
NECTIN1, IPO5, GKN1, A3GALT2, ARL13A, RPP40, PRR15L, HSPA4, GBP3, ORMDL1, SEC61A2, ANKRD45, SETDB1, GAS2L1, OR1B1, TEX22, CABIN1, CACNG8, TRAPPC3L, CCNJ, GTF2H3, SLC2A8, ARHGEF28, STARD5, CSNK2A1,
IL5RA, TOMM40, C1QTNF4, STMN1, SLC35F5, FBXO47, CPSF1, SF3B1, PCNA, FAM91A1, PSMA8, CIMAP1C, COX19, RASL12, LRRC63, ELP5, TMEM121, RAPSN, LTBP1, PTPRG, NAT10, BTRC, MATN2, INTS10, PROM1,
INTS15, LMOD3, DSCAML1, PCDHGB1, ST3GAL5, PIERCE1, TCEANC, FRY, CHST6, B3GALT2, PTPRS, COPZ1, PPFIBP1, NIPAL3, PFKP, LRCH4, DHRS9, IGSF1, RAB22A, GPR3, PRICKLE2, PIWIL2, PCDHB5, SLC35F4, DAPP1,
MAP2K2, COPS7A, FBXL19, TCF3, R3HDML, SYNGAP1, KPNA2, SEC24D, TMEM181, THRA, PRKCG, TBC1D14, TENM4, KCNG2, PTP4A3, ARF1, SCN2A, TMEM175, VHL, CCDC122, METTL8, ATP10B, CHAC2, FUCA2, PAPSS1,
EPOR, RAD50, SH3RF1, NDNF, EMP1, MTFP1, TEAD4, MAN2B1, HSBP1, PEX26, CDKN3, OCEL1, TYSND1, GRIK3, CNTROB, CHST1, MAN1C1, H3C15, DPP4, DDOST, TMEM63C, KIAA1217, VPS35, DDR2, ROCK1,
BAK1, ROGDI, TCF15, CFP, RNASEL, SRARP, MARCHF6, C9orf43, KIF20A, LIPH, USP37, MAP3K2, UBA7, TATDN3, DPYS, RBM45, GNG4, SLCO1A2, PTGER3, TMEM87A, MTR, COX7A1, TMEM245, CDK18, FAM117B,
GREM2, GTPBP2, FHL2, LDLRAD3, JAZF1, SLC38A5, GNB3, PKN1, OSR2, CNRIP1, PDE1A, USP51, LRIT1, SQOR, RAB44, ENDOU, NUDT16, SLC25A29, MLLT11, DENND4A, LDLRAD4, SCHIP1, FUBP3, RAB26, CSN3,
CENPO, TOP2A, MYOT, CDK13, GLRA2, TNIK, SYDE2, CALN1, NARS2, CPSF4L, PCNX2, GNAI1, PNPLA5, OR14J1, TARBP2, RASA2, METTL1, SP8, WNT5B, NFYA, GPRIN1, ZNF846, ARHGEF7, ARRDC5, ELFN2,
NUP210L, PIGB, LINS1, RAI14, TFAP2E, NXPE4, PSME4, PDE4A, ZWILCH, LGALS12, CORT, SUN3, TMEM126A, CADPS2, NCAPG2, ALOX12, PNMA2, TNN, ACOT4, VPS29, PTGS1, GPATCH8, LAMA4, EHMT1, UBE2D3,
LANCL2, STX7, NCOA3, XPC, IL11RA, CCNYL1, H2AC4, ANGPTL4, GUCY1B1, STX2, PIK3C3, CAMP, C11orf96, GPATCH1, ACTG1, USF1, NHP2, NME1, AFG2A, SPHK2, DDX6, GRK6, AGBL3, STOX1, TOR2A,
H1-0, IDS, MYH10, RASL10A, EVC, RBM7, DCP1B, BMP2, OSBPL11, ZNF469, SDK2, SCAMP5, NOXRED1, CAMK1, GRIP1, OC90, ATP6V0C, PRKCE, CATSPERD, GABRR1, SLC25A16, NDUFB9, RASGEF1A, RWDD4, SUPT6H,
PIK3C2A, SEMA3G, B3GNT3, LMNB1, CACNA1E, CRYM, LIN7A, SOCS3, CHRNA2, CEBPE, CLOCK, FBXL14, TAAR6, UNC93A, PRPSAP1, IPO11, ADAM12, CALHM4, CXXC1, SLC35D4, GRB2, PTP4A1, SH2D5, ACAP2, NR0B2,
DNTT, PCDHA13, FCN1, CCDC175, NEIL2, AAMP, SEC61B, C4orf17, FLNA, GNG12, IKZF3, PHRF1, CHN1, OR52B2, PHKA2, GSE1, L3HYPDH, TBC1D12, WDCP, GDPD4, GPBP1L1, TDP1, SYT17, QRICH1, ITPKC,
TBCB, TEX264, POLR1D, WNT3, RALA, MKRN3, FAR1, OR2T6, TAS1R2, C17orf58, ABCC6, ASB7, BTG2, TRIM40, JADE2, FTMT, DDX3Y, CEP89, FIS1, DEDD, SERPINA5, OR4K1, ALKBH1, RNF186, FAM76A,
NLGN1, CPA6, PPP1R12A, IDH3A, SLC35F3, PTPRH, PXMP4, NGF, MYSM1, TSPAN31, TMED7, CFD, DYNLL1, KLHL21, ABI1, CRMP1, FIBCD1, CHD1L, INHBC, MAPK8, IL4I1, BRME1, SURF4, BANK1, METTL9,
NOTCH4, GATC, CRK, GPR15, NELL2, TBC1D19, CDKL3, KANSL1L, LGR6, ZMYND11, RAPGEF5, FAM163B, SLC26A3, CHRD, BMP2K, METTL5, ARF3, NR0B1, HNRNPAB, HOXA6, ARHGEF39, GP1BA, HPCAL4, CTDSP2, ADD1,
NIPSNAP2, SLC12A1, CXADR, STON2, PPT1, CYB561D1, CDH10, E2F5, NAA40, ATP6V0B, MTX2, DCAF13, RCVRN, ZMYND19, CEP112, DICER1, TRMT1, PUS3, ZMYM2, AVIL, KANK1, KIAA0040, SHLD2, NAGK, CARNMT1,
BAIAP2L2, PRPF3, DRAXIN, LOC646862, WNT7A

Low expression (638):
MOS, DPY19L2, PRR15, ZNF358, GCK, TMEM154, SPG7, ECI1, TMEM160, SYT8, CFAP57, PLCB2, SCN9A, TNNI2, KICS2, SLC35G1, SLCO4A1, ADGRG3, IGFALS, IL6ST, AFP, SLC39A8, PDCD1LG2, EPHX3, EVPL,
NFKBIB, HES6, SSTR5, FBXO40, GLDN, CDKN2AIP, DAZ2, SLC3A1, BCL2L14, TSSK3, CAVIN1, TIMM17B, SLC34A2, GCA, IL1R1, HELB, CFAP276, TRAM1L1, SOX21, GREB1, LRRCC1, GPLD1, PGM3, CROT, KRT8,
MORN2, ACTL9, YARS1, CFAP206, NXT2, CD46, ESPNL, IP6K3, HDAC10, NLRP12, RNF170, ICE2, RNF213, GUCA2A, CCDC54, CYTL1, FGF1, SMO, CER1, TAS2R4, DCPH1, UCP3, SLC25A45, LRRC32, RECQL4,
SLC7A10, KIZ, SH2B2, ANGPT2, HMG20B, POMC, GRK1, AMPD2, LRRC75B, AIRE, WASHC4, KANK2, SDSL, STARD9, SDR9C7, STAP2, CDYL, ADPGK, PTPRCAP, ZNHIT6, LOC100129924, NUMA1, TMEM258, CFAP74, CYSRT1,
DSN1, IFNG, PCDHB16, DACH1, FCRL1, NUDT17, FBXO2, ACER2, PPARG, SNX9, IFTAP, FZD9, UBE2I, NKAPL, C2CD3, CFAP119, C1R, PLEKHA8, LEPR, GCGR, TRIM29, EPHA1, GPR157, EFCAB9, ANKRD33,
LETMD1, UPP1, WDR64, HDDC3, SPEF2, HERC6, MLXIPL, ESRP2, PNPLA7, IZUMO3, PALM2AKAP2, HMGCLL1, EFEMP1, TMT1B, NXN, RNASE6, ZFP37, MCC, DLX5, ADAP2, WFDC9, IL2RA, ZFX, EPHA8, YIPF6,
PRODH2, PLA2R1, FRRS1, HPS6, APAF1, ACE, SEPTIN6, SLC2A5, DNAJC21, MRGPRF, GBP4, OR52D1, TMEM150B, ELOVL1, LCAT, PRKD1, ARHGAP9, COMMD5, CSAD, ADAMTS14, PRR5L, SHH, SLC4A2, IMPG1, TMEM126B,
BHLHA9, NCR1, NUDT12, PLEKHA4, GINS4, ALS2CL, TTC34, CHRAC1, ZNF606, RABEP2, ANGPTL1, NUDT5, EMB, AEBP1, CCDC22, CABLES1, ZCWPW2, CNIH1, GADD45A, HTR4, ALKBH2, CITED1, MS4A5, TKTL2, BCO1,
MCAT, SNIP1, GEMIN7, OLIG2, PGAP6, FCGBP, CLCN6, IDI1, CDKN2D, FNTB, IQUB, LIPI, NLRC3, CSRP3, IL12RB1, IL33, EIF2B3, HOXD9, STAT1, ADIPOR2, NAGPA, DGCR2, AGMAT, NCK1, DMC1,
EPPK1, SLC6A9, TIMP4, CCKAR, SNRK, NEMP1, POLL, OLIG3, PCOLCE2, SPTA1, PRSS36, RAB4B, MYO6, CCDC13, FMN1, RABL2A, REEP4, TRIM28, TXLNG, RBKS, RAD21, ATP7A, RSRC1, LRG1, LTBP3,
ARRDC2, LSM6, MID1IP1, CRYBB1, OR51A7, PIGZ, UNC119B, AP1S2, ARHGEF19, BRAT1, PIGT, GML, PIGM, FAM89A, SPINK5, RHBDF2, ADAM32, PGCKA1, LRRIQ4, TERF2IP, ARTN, MAP3K6, KLB, RGS16, PKIB,
DOCK7, F2R, ELOVL2, CEP162, ZNF566, KCNJ14, AIFM1, MED31, SLC5A6, ALKBH5, GAS2, FST, XAF1, RNASEH2C, PRAM1, MPHOSPH6, RORA, ETFRF1, COX6B2, DNAJC12, NR1I3, SOWAHD, ZNF175, RCBTB1, SIGMAR1,
FLYWCH2, PRR32, UTP11, DBP, MPL, HSPB8, SLC35G2, TMEM213, TMPRSS11D, GSTO2, STRC, SPIDR, AS3MT, FBN1, CATSPER2, CFL2, AEN, SINHCAF, PI15, SDR42E1, TNS2, IL9R, TRAF2, RS1, CBLN1,
DDX51, MOB3A, SLC29A4, FBXW8, TCEAL9, SERINC4, ZC3H8, BDKRB1, JAML, CDH22, MEOX1, RGR, AP5Z1, SLC19A1, MRGPRX2, OFD1, WNT10B, CYP1A2, RBMS3, GPR150, RHOC, OTUD7B, MAP3K10, ATP1B2, ATP4A,
KCNJ10, SLC16A6, POGLUT1, RIMS3, ITK, MICB, SRP19, OR11A1, ZFHX4, SERPINH1, ANKRD55, OTX2, DIO1, HTRA2, UGP2, OR51S1, MEAF6, TCF23, TRIM72, CPLANE1, TMEM208, TIMM8A, NUPR2, TSTD1, TEN1,
ASPG, FKBP7, NPL, EPHB2, CCR9, COL1A1, EPGN, M6PR, SAMD15, VCAM1, MTUS1, ITGB3, AP1S3, RAB9B, NID2, GRHPR, CYREN, SFTPD, GPAM, SCARF1, KRT34, ARHGAP24, TRAF3IP2, STARD10, TMEM97,
TRMO, SMG9, RNF185, YWHAZ, EPHB4, HAPLN4, UBLCP1, CECR2, CMTM3, PKLR, EDA2R, POP7, TAF13, GTF2A1L, ACSBG1, COPRS, COXFA4L3, TSFM, HABP4, FMO5, PROX2, TFB1M, NAXE, FGB, H1-2,
RHOG, PHPT1, MTA3, FOXO4, MTHFD1L, BAZ2B, CD40, YWHAH, IKZF2, BATF3, MED12, RBM15B, DPPA5, TMEM45A, GCNT3, PLA2G4B, TTLL7, STYK1, AWAT2, PGBDF, BLMH, GNAT3, PGLYRP1, DTX3L, JADE1,
GGT1, COLGALT2, TPD52L3, CYSLTR1, ERBIN, HES7, LIPK, LRRC69, RHOD, FBN2, SNRNP25, GOSR1, GCKR, DEF6, CRYGN, PTPN22, ZHX3, C2CD2, FAN1, RTP2, FNTA, HSPB6, KATNA1, BDKRB2, SLC10A6,
PFDN2, G0S2, PPP1R14D, DEPTOR, NFX1, TAS2R39, EDN3, URB2, ADGB, TMX4, BKGD, USH1C, ACSM5, CDK2AP1, METTL15, ATP1A4, DES, FN1, KIF13B, TEX11, ELOA, CLK3, ZFP92, IGFBP2, DUS1L,
SLC13A4, GAL3ST4, LOC100129361, GGCT, ALDH1A2, SRMS, SPAG6, HHIPL2, SYDE1, PLK1, EXOSC3, MCF2, MPP4, MARCHF8, HCN2, RBM47, FAM89B, DDX60, SLC9D1, CCDC63, GZMK, ARRDC1, C1orf50, CD28, MRPL47,
PTAFR, ZCWPW1, RGS10, LY6G5B, LBH, TUFT1, XPO4, PRX, ATF1, CCR7, RNF115, ST8SIA6, WNT1, PHLDB1, VARS2, LIPT2, CCDC137, C5orf52, TRIP4, NFKBIE, CASTOR2, ARHGAP30, WDSUB1, LAMA1, IL7R,
UBE2R2, DNAJC27, SP1, TCERG1, RRAS, ADGRE1, SLC16A4, NUAK2, SLAIN1, TMEM41A, TAT, ASPH, CST9L, KIF22, MEPE, CRABP2, LCK, BMP15, SEC16B, GJB6, LIPM, RAD1, SLC2A2, ASGR2, OR4D5,
STAT4, TMCC3, MYH14, ADAD1, NDUFV3, ERBB2, TNNI1, SLC23A1, OCA2, RCAN3, EDARADD, GAS1, TRIM56, KCNE2, BCAM, CHGA, RAD51, LAMB2, SLC22A8, PGF, CYP2F1, LPO, MTSS1, RBPMS2, GUCA1B,
TEAD1, PHF12, JSRP1, CRIPT, MTRR, FMOD, TEDC2, NAA50, SIAE, MYL2, LRRC39, BIRC7, PRICKLE3, FSTL3, SOAT2, HPN, GPT, SFXN4, PHOX2B, PPOX, ATP1B3, RUNDC3B, DBX1, LAMP1, RFTN2,
AGTR2, EIF2S3, ZNHIT1, PPCS, SCX, ANXA10, ATG2A, CCDC68, BTD, TMEM11, CFAP251, MRPS11, ARL6IP6

Set: Taenia tecta, dorsal part, layer 3
